# aerobic electron transport chain

Organism: Homo sapiens
Source: Harmonizome dataset GO Biological Process Annotations 2025
Set type: biological process
Association: gene-biological process associations from curated gene annotations
Measurement: association by literature curation

A process in which a series of electron carriers operate together to transfer electrons from donors such as NADH and FADH2 to oxygen to generate a transmembrane electrochemical gradient. (Gene Ontology, GO_0019646)

Genes (65):
- CCNI (cyclin I)
- COX4I1 (cytochrome c oxidase subunit 4I1)
- COX4I2 (cytochrome c oxidase subunit 4I2)
- COX5A (cytochrome c oxidase subunit 5A)
- COX5B (cytochrome c oxidase subunit 5B)
- COX6A1 (cytochrome c oxidase subunit 6A1)
- COX6A2 (cytochrome c oxidase subunit 6A2)
- COX6B1 (cytochrome c oxidase subunit 6B1)
- COX6C (cytochrome c oxidase subunit 6C)
- COX7A2 (cytochrome c oxidase subunit 7A2)
- COX7B (cytochrome c oxidase subunit 7B)
- COX7C (cytochrome c oxidase subunit 7C)
- COX8A (cytochrome c oxidase subunit 8A)
- COXFA4 (cytochrome c oxidase associated subunit FA4)
- CYCS (cytochrome c, somatic)
- NDUFA1 (NADH:ubiquinone oxidoreductase subunit A1)
- NDUFA10 (NADH:ubiquinone oxidoreductase subunit A10)
- NDUFA2 (NADH:ubiquinone oxidoreductase subunit A2)
- NDUFA3 (NADH:ubiquinone oxidoreductase subunit A3)
- NDUFA5 (NADH:ubiquinone oxidoreductase subunit A5)
- NDUFA6 (NADH:ubiquinone oxidoreductase subunit A6)
- NDUFA7 (NADH:ubiquinone oxidoreductase subunit A7)
- NDUFA8 (NADH:ubiquinone oxidoreductase subunit A8)
- NDUFA9 (NADH:ubiquinone oxidoreductase subunit A9)
- NDUFAB1 (NADH:ubiquinone oxidoreductase subunit AB1)
- NDUFAF1 (NADH:ubiquinone oxidoreductase complex assembly factor 1)
- NDUFB1 (NADH:ubiquinone oxidoreductase subunit B1)
- NDUFB10 (NADH:ubiquinone oxidoreductase subunit B10)
- NDUFB2 (NADH:ubiquinone oxidoreductase subunit B2)
- NDUFB3 (NADH:ubiquinone oxidoreductase subunit B3)
- NDUFB4 (NADH:ubiquinone oxidoreductase subunit B4)
- NDUFB5 (NADH:ubiquinone oxidoreductase subunit B5)
- NDUFB6 (NADH:ubiquinone oxidoreductase subunit B6)
- NDUFB7 (NADH:ubiquinone oxidoreductase subunit B7)
- NDUFB8 (NADH:ubiquinone oxidoreductase subunit B8)
- NDUFB9 (NADH:ubiquinone oxidoreductase subunit B9)
- NDUFC1 (NADH:ubiquinone oxidoreductase subunit C1)
- NDUFC2 (NADH:ubiquinone oxidoreductase subunit C2)
- NDUFS1 (NADH:ubiquinone oxidoreductase core subunit S1)
- NDUFS2 (NADH:ubiquinone oxidoreductase core subunit S2)
- NDUFS3 (NADH:ubiquinone oxidoreductase core subunit S3)
- NDUFS4 (NADH:ubiquinone oxidoreductase subunit S4)
- NDUFS5 (NADH:ubiquinone oxidoreductase subunit S5)
- NDUFS6 (NADH:ubiquinone oxidoreductase subunit S6)
- NDUFS7 (NADH:ubiquinone oxidoreductase core subunit S7)
- NDUFS8 (NADH:ubiquinone oxidoreductase core subunit S8)
- NDUFV1 (NADH:ubiquinone oxidoreductase core subunit V1)
- NDUFV2 (NADH:ubiquinone oxidoreductase core subunit V2)
- NDUFV3 (NADH:ubiquinone oxidoreductase subunit V3)
- SDHA (succinate dehydrogenase complex flavoprotein subunit A)
- SDHAF2 (succinate dehydrogenase complex assembly factor 2)
- SDHB (succinate dehydrogenase complex iron sulfur subunit B)
- SDHC (succinate dehydrogenase complex subunit C)
- SDHD (succinate dehydrogenase complex subunit D)
- SLC25A51 (solute carrier family 25 member 51)
- UQCC3 (ubiquinol-cytochrome c reductase complex assembly factor 3)
- UQCR10 (ubiquinol-cytochrome c reductase, complex III subunit X)
- UQCR11 (ubiquinol-cytochrome c reductase, complex III subunit XI)
- UQCRB (ubiquinol-cytochrome c reductase binding protein)
- UQCRC1 (ubiquinol-cytochrome c reductase core protein 1)
- UQCRC2 (ubiquinol-cytochrome c reductase core protein 2)
- UQCRFS1 (ubiquinol-cytochrome c reductase, Rieske iron-sulfur polypeptide 1)
- UQCRH (ubiquinol-cytochrome c reductase hinge protein)
- UQCRHL (ubiquinol-cytochrome c reductase hinge protein like)
- UQCRQ (ubiquinol-cytochrome c reductase complex III subunit VII)

Link: http://amigo.geneontology.org/amigo/term/GO:0019646
